Pulmonary Alveolar Proteinosis
Homo sapiens, DisGeNET, all sources

UMLS: C0034050
Class: Disease or Syndrome

Score 0.3 or more (5):
CSF2RA, CSF2RB, SFTPC, ABCA3, CSF2

Score 0.1 to 0.3 (4):
- SFTPB (surfactant protein B)
- MARS1 (methionyl-tRNA synthetase 1)
- NPC2 (NPC intracellular cholesterol transporter 2)
- SLC7A7 (solute carrier family 7 member 7)

Score below 0.1, mostly text-mined (42):
- PPARG (peroxisome proliferator activated receptor gamma)
- CEL (carboxyl ester lipase)
- SFTPD (surfactant protein D)
- SLC27A5 (solute carrier family 27 member 5)
- PARP9 (poly(ADP-ribose) polymerase family member 9)
- IL5 (interleukin 5)
- IL3 (interleukin 3)
- IL10 (interleukin 10)
- ABCG1 (ATP binding cassette subfamily G member 1)
- BACH2 (BACH transcriptional regulator 2)
- SLA2 (Src like adaptor 2)
- ABCA1 (ATP binding cassette subfamily A member 1)
- ABL1 (ABL proto-oncogene 1, non-receptor tyrosine kinase)
- ADA (adenosine deaminase)
- CD36 (CD36 molecule (CD36 blood group))
- CD40LG (CD40 ligand)
- CEACAM5 (CEA cell adhesion molecule 5)
- CHI3L1 (chitinase 3 like 1)
- CSF1 (colony stimulating factor 1)
- CYP27A1 (cytochrome P450 family 27 subfamily A member 1)
- DMBT1 (deleted in malignant brain tumors 1)
- ENO2 (enolase 2)
- FCGR2A (Fc gamma receptor IIa)
- FCGR2B (Fc gamma receptor IIb)
- IFNG (interferon gamma)
- IL1A (interleukin 1 alpha)
- IL1B (interleukin 1 beta)
- IL6 (interleukin 6)
- IL17A (interleukin 17A)
- ITGAX (integrin subunit alpha X)
- MUC1 (mucin 1, cell surface associated)
- OAS1 (2'-5'-oligoadenylate synthetase 1)
- SOAT1 (sterol O-acyltransferase 1)
- VDR (vitamin D receptor)
- SLC7A6 (solute carrier family 7 member 6)
- FCGR2C (Fc gamma receptor IIc (gene/pseudogene))
- FARSB (phenylalanyl-tRNA synthetase subunit beta)
- IL22 (interleukin 22)
- IL17F (interleukin 17F)
- PLF (Pulmonary function)
- SFTPA1 (surfactant protein A1)
- CCR2 (C-C motif chemokine receptor 2)
